# hsa-miR-219a-2-3p

Organism: Homo sapiens
Source: ENCORI (starBase), predicted sites supported by Argonaute CLIP-seq

Targets (744):
SHANK2, TMEM170B, TTYH3, RALYL, CAMK1D, CYCS, ESF1, CPEB3, SDE2, AC093884.1, CXADR, EIF2AK2, DKK3, DR1, LDHA, MIER3, FAXDC2, LIPH, WASHC4, MAP9, PCDHA7, VPS33A, CCSAP, AC009879.3, EEA1,
KMT5B, SLC39A6, CASQ2, RBM15B, BCAT1, MTMR6, MYO5A, KIF23, EFEMP1, ZNF35, BRWD1, NKTR, DDX17, SERPINB8, NCOA2, PGM2L1, MXI1, PDGFRA, STRN, PAXBP1, PCSK6, NDFIP1, KHSRP, MAP3K21, VXN,
GTPBP2, TRIOBP, MAP2, DBNL, LAPTM4A, TSNAX, SLC4A7, ARHGEF10, DYNC1I2, AC116366.1, SMAD5, RASGRP3, UBTD2, BNIP3L, MORC3, NAP1L1, ZNF260, SRP9, NBEA, COL12A1, FLRT3, CAMK2D, TOR1AIP1, ANP32E, CASP2,
ZBTB11, PLEKHA1, ARL2BP, UBL3, APMAP, RSBN1, RUFY2, HOXC4, UBN1, NET1, SNRK, FNDC3B, RNF38, MED21, ZNF410, RNF2, IL1B, NUP155, FOXA1, TTC3, RAP2B, FZD5, STMN1, ACTR6, GIMAP1-GIMAP5,
IPO5, NIPAL3, SH3PXD2B, PNPO, LONRF2, IRF9, SUDS3, ANAPC16, TBK1, QSER1, KIFBP, ZNF302, ZNF678, PRKAA2, HSPA4L, GABARAPL1, BLTP1, ALG10, CNTN1, PAPPA, MAP7D2, OS9, ZNF254, PALM2AKAP2, PIKFYVE,
CUTC, IRS1, PCSK2, CDKN1A, PLAGL2, TMEM170A, SLC1A2, FAM3C, PGRMC2, TMEM68, TNFRSF10B, ALDOC, LIN7C, CTNND1, KANK2, MEST, PPP1R2, GIMAP4, RC3H1, CDC50B, REEP5, USP47, ATP11B, LCOR, NLK,
ICE1, RRM2, CORO1C, HAPSTR1, YY1, TES, RNF168, PPP1R9A, TPP1, C14orf119, RAD50, IL1RAP, ACP3, HHIP, PCDHA8, PICALM, OTUD4, ARL6IP6, ZFHX3, AMFR, RAB11FIP2, CPOX, TGFB1I1, ABLIM1, MTDH,
STK38L, PEA15, KCNK12, FAM135A, PARD6B, GTF3C4, PRLR, SIKE1, NECAB1, TIMM17A, TPM4, UBE2V1, BAG2, TSLIG3A, IGF2, AP001931.2, CPEB4, SERP1, ZNF714, CERS2, PRKCB, CENPN, SCG2, FAF1, SERBP1,
LANCL1, ARF6, PPP4R3A, CXCL12, STC1, FOSB, HIPK1, SLC10A7, PPP2R1B, CMTM4, MSRB2, DST, WASL, ACOT7, BCL2L11, PBRM1, LPL, AL136295.5, PSMC2, CNBP, ZNF747, FAM193B, CACNB4, UBQLN2, PCDHA13,
TNFAIP8, IRF2BP2, GALNT7, TMEM109, PHF20, GASK1B, IRS2, IL13RA1, MPZL2, AKAP12, PRIM1, MYADM, SEC23IP, SLC16A2, IL1R1, SLC7A11, TMEM64, BSN, DIXDC1, RUNX1, E2F7, GP2, SYT1, CREBBP, WDR26,
NFIX, SESN3, CCDC6, NAMPT, MRPL49, MAP1B, NRAS, ZRANB2, SLC35F1, XPO7, RPRD2, ACAP2, CPNE3, RAPH1, IREB2, SEC24A, PROX1, SPATS2, GEMIN2, XPO1, SOX4, LNPEP, SNAP23, NDRG4, ASAP1,
COL3A1, SRGAP2, PATZ1, ZNF813, ARL4D, AC005520.1, MYCL, TNRC6B, AMD1, CEP20, DEK, KPNA1, ADH5, PCNX4, HIF3A, ZBTB21, FRS2, UBE4B, VHL, CBFB, AHCTF1, NAA50, TAOK1, CLDN12, HNRNPK,
NUFIP2, SLC6A1, PGM1, AMMECR1L, APPL1, ARRDC3, LIN28B, CHAF1A, CENPF, NHLRC3, MIER1, SPOPL, TMED2, PCDHA5, DDAH1, SPATS2L, VPS13C, SLC17A7, TMEM50A, HHEX, SEPHS1, RINT1, SLC44A1, CELF2, CHRM2,
ZNF217, MINK1, SLC8A1, NUSAP1, PPP2R5A, AMOTL1, SSR3, FUS, CACUL1, ABAT, CALD1, MAPK8, EPHA7, MYO19, FAABTP, CSNK1G1, LAMTOR3, SNURF, BUB3, PEDS1-UBE2V1, PCDHAC1, AFDN, TMOD2, FAM91A1, HMX3,
SATB1, RBFOX2, MAPK1, MARCKSL1, SSR1, ZBTB7B, ZNF529, THSD4, IMP3, UBE2O, MYD88, CDC50A, TMCC3, LONRF1, SERTAD2, YWHAB, ANKRD52, FGF2, MED13L, COLGALT1, GIMAP5, PCDHA12, ZIC3, FBXO21, KCTD12,
ARL5B, MSANTD4, TRAF3, TNPO1, EIF4G3, AC132217.2, RABEP1, AKAP11, NHEJ1, RAB5B, JMJD1C, DCTN5, ZNF12, CLSPN, ASPH, STARD4, PCDHA3, SKIC3, SP3, GNB5, UBE2K, TMED10, MAP3K3, SLF1, COPB1,
SEMA3C, GSTK1, JADE1, EPHA4, RDH11, PGR, ASH1L, KBTBD11-OT1, GLO1, CELF1, ABI1, NEDD4L, PTPRD, LIX1L, SMNDC1, HNRNPA2B1, PRKAB2, MOAP1, SYNGR3, ARPP19, AAK1, SLC12A2, SLC39A14, MMGT1, GGA3,
IBTK, TNRC6C, FAM199X, MCFD2, PAFAH1B1, CARD8, BACH1, GATD3, MRTFB, KLF3, RAB10, DAG1, RBM7, ECHDC1, TMEM214, MINPP1, RABGAP1, NEBL, PYGO2, DYRK1A, MSN, POGK, ERC1, C6orf89, DHX40,
TIAL1, ARCN1, CD69, CERS6, YWHAE, IGF2BP1, PHACTR2, ENC1, CDH5, PTGIS, JOSD1, SASH1, CTR9, EI24, EFNA4, IQGAP1, ZNF451, TULP4, PEX5L, SLC5A3, OGFOD1, CHST15, ABCA1, TMEM267, ZNF706,
PCDHA9, ANKRD12, PDP2, ZNF687, CBX3, CPT1B, G3BP2, CDC42, KMT2D, RBM8A, RAB6A, HSPA13, ADAMTS4, USP33, ARL6IP1, GCC2, PLK2, GRIA3, ACTG1, COBLL1, PLSCR4, GNS, NONO, WDFY3, TNS1,
CDC42SE1, PCDHA11, TXLNG, SOCS7, GOPC, NBL1, BTF3, COX8A, CGGBP1, PTBP1, COLEC12, SUGP2, AJUBA, UBE3C, ST6GALNAC3, ZNF468, TTLL7, TEAD1, POU2F1, PURB, ABHD10, DNM1L, ELOVL6, SLC6A14, RAB3C,
CTSK, MRPL19, MEF2D, KLF12, USP38, DCUN1D1, PRKAR1A, PEG10, ANTXR1, TGFBR3, KLF5, IFNAR1, PXN, GNB1, DNMT3A, N4BP2, CDCA4, ARHGAP29, MEIS2, ZFYVE1, MAML1, TP53INP1, PAGR1, TGFA, SOBP,
PTPN21, HOXD1, TECRL, ZNF350, AC068831.6, RAB7A, PRC1, LTBP1, WWC3, SCD, TTPAL, CHD9, YOD1, PCDHA6, CCDC50, CANX, KCTD10, DNAJC6, KMT2C, MAP3K1, NR3C1, PHTF2, SRSF2, PSEN1, ERO1A,
ELOVL5, NUDCD1, COL4A5, ATAD2, CBR4, PAQR3, SLAMF1, SHOC2, ATP6V1G1, HSP90AA1, AP1S3, CHKB-CPT1B, SMARCAD1, TNKS, DICER1, CSRNP2, ITPRIPL2, HS2ST1, SYNJ1, ABI2, PMEPA1, NPAT, FNDC3A, LSM4, PECAM1,
FADD, SLC11A2, EIF5B, ARMCX3, KLHL42, VCF1, ZNF721, ASB6, TSPAN14, AQR, NAV1, GATAD2A, GATAD2B, ZNF697, ZNF236, GAB1, SLC38A2, FAM8A1, EPHA3, RAB32, PHACTR4, TIMP3, RIMS3, RRM2B, PCDHA4,
ONECUT2, NFIA, HNRNPR, MPHOSPH9, CMPK1, MYLIP, MYOF, STEAP2, PRDX6, CHERP, PWP1, SCNN1A, C5orf24, ALG9, SERINC1, PCDHA10, VAMP2, FYN, GLYR1, OTUD1, GANAB, FYCO1, KLF4, ZRANB1, RFFL,
BCL9L, COPS2, CRKL, MIB1, IGF1R, PVR, SLC38A1, DOK6, PIAS4, BMP2, DIDO1, LMBR1, GABRB3, ATXN7L3, RBM24, FUBP3, PPAT, PGM3, TPD52L2, AC087721.2, MCL1, ADCY9, F3, GDE1, DOCK4,
NCOA3, GOLM1, HOOK3, DHFR, MDK, PCDHAC2, SUV39H2, VPS13A, SUMF2, MTX3, APPBP2, UFL1, KLHL11, PTEN, SNRNP48, PCDHA2, PTGS2, TAB2, RNF214, ZBTB25, SYT11, BMPR2, MDM2, MAT2A, TMEM245,
FZD4, PGAP1, CCN2, RNF6, SCAF11, DOT1L, SPRYD4, EPS15, DLG1, DYNLT3, HIC2, ZNF253, CAPRIN2, PCDHA1, LBR, NSD1, ALG10B, TACC1, TIA1, PIK3R6, MARCHF6, SAMHD1, TCF4, CDK6, NRIP1,
ABCE1, ARK2N, MRPS16, KLF6, ZCCHC14, ZNF627, LRIF1, PRKAR2A, NUDT19, RFC5, PEAK1, DCP2, GPRC5A, RAB6B, WAC, CAMK2A, AQP4, STX11, SNRPN
